Organism: Canis lupus familiaris
Source: Gene Ontology annotations
Aspect: molecular function
Evidence codes: IBA biological aspect of ancestor; IEA electronic annotation

Genes annotated directly (3):
- SESTD1 (SEC14 and spectrin domain containing 1): enables, IBA; IEA
- PLEKHA4 (pleckstrin homology domain containing A4): enables, IBA; IEA
- PLEKHA2 (pleckstrin homology domain containing A2): enables, IBA; IEA

Genes annotated directly: enables, IEA (10):
ARAP3, FCHSD2, HIP1, HIP1R, MYO1G, PHLDA3, PLA2G4E, RAG2, RS1, ZFYVE1

GO term: phosphatidylinositol-3,4-bisphosphate binding
Binding to phosphatidylinositol-3,4-bisphosphate, a derivative of phosphatidylinositol in which the inositol ring is phosphorylated at the 3' and 4' positions.
Identifier: GO:0043325
Parent terms: is a phosphatidylinositol bisphosphate binding
